Organism: Homo sapiens
Source: Harmonizome dataset DisGeNET Gene-Phenotype Associations
Set type: phenotype
Association: gene-phenotype associations curated from genetic association studies
Measurement: genetic association by data aggregation from genome-wide association and other genetic association studies

Genes (10):
ACO2 BRAT1 GNAS MOCS1 MOCS2 MT-ATP6 POLR3H ST3GAL5 STX16 TXN2

Gene set: Myoclonic Spasms
Link: https://www.disgenet.org/browser/0/1/0/C3806442
